Digestive System Neoplasms
Homo sapiens, miEAA, MNDR precursor

microRNAs (136):
- hsa-mir-7-2
- hsa-mir-199a-2
- hsa-mir-124-3
- hsa-mir-516b-2
- hsa-mir-151a
- hsa-mir-19b-2
- hsa-mir-509-1
- hsa-mir-512-2
- hsa-mir-1302-7
- hsa-mir-1-2
- hsa-mir-1302-5
- hsa-mir-512-1
- hsa-mir-519a-2
- hsa-mir-194-1
- hsa-mir-105-2
- hsa-mir-371a
- hsa-mir-133a-1
- hsa-mir-518a-1
- hsa-mir-941-1
- hsa-mir-516a-1
- hsa-mir-125b-2
- hsa-mir-516b-1
- hsa-mir-218-1
- hsa-mir-1184-1
- hsa-mir-138-1
- hsa-mir-329-1
- hsa-mir-203a
- hsa-mir-320d-1
- hsa-mir-30c-1
- hsa-mir-550a-2
- hsa-mir-526a-1
- hsa-mir-3179-3
- hsa-mir-1302-4
- hsa-mir-181b-2
- hsa-mir-124-2
- hsa-mir-518a-2
- hsa-mir-1285-1
- hsa-mir-378d-2
- hsa-mir-124-1
- hsa-mir-514a-3
- hsa-mir-521-2
- hsa-mir-26a-2
- hsa-mir-1302-8
- hsa-mir-9-1
- hsa-mir-513a-2
- hsa-mir-92a-2
- hsa-mir-103a-2
- hsa-mir-3130-2
- hsa-mir-1302-6
- hsa-mir-24-2
- hsa-mir-1972-1
- hsa-mir-135a-1
- hsa-mir-451a
- hsa-mir-515-2
- hsa-mir-138-2
- hsa-mir-19b-1
- hsa-mir-181b-1
- hsa-mir-29b-1
- hsa-mir-103a-1
- hsa-mir-135a-2
- hsa-mir-941-4
- hsa-mir-1285-2
- hsa-mir-548a-1
- hsa-mir-548d-1
- hsa-mir-7-1
- hsa-mir-9-2
- hsa-mir-199a-1
- hsa-mir-376a-1
- hsa-mir-181a-2
- hsa-mir-514a-2
- hsa-mir-29b-2
- hsa-mir-105-1
- hsa-mir-3179-1
- hsa-mir-129-2
- hsa-mir-378d-1
- hsa-mir-26a-1
- hsa-mir-218-2
- hsa-mir-526a-2
- hsa-mir-516a-2
- hsa-mir-320c-2
- hsa-mir-153-2
- hsa-mir-7-3
- hsa-mir-1-1
- hsa-mir-486-1
- hsa-mir-521-1
- hsa-mir-513a-1
- hsa-mir-128-2
- hsa-mir-550a-3
- hsa-mir-548d-2
- hsa-mir-9-3
- hsa-mir-1233-2
- hsa-mir-509-2
- hsa-mir-101-1
- hsa-mir-16-1
- hsa-mir-663a
- hsa-mir-3179-2
- hsa-mir-92a-1
- hsa-mir-1302-3
- hsa-mir-664a
- hsa-mir-329-2
- hsa-mir-101-2
- hsa-mir-103b-1
- hsa-mir-129-1
- hsa-mir-514a-1
- hsa-mir-1302-2
- hsa-mir-196a-1
- hsa-mir-515-1
- hsa-mir-509-3
- hsa-mir-30c-2
- hsa-mir-376a-2
- hsa-mir-320c-1
- hsa-mir-24-1
- hsa-mir-1233-1
- hsa-mir-548a-3
- hsa-mir-153-1
- hsa-mir-320d-2
- hsa-mir-550b-2
- hsa-mir-941-3
- hsa-mir-320b-2
- hsa-mir-320b-1
- hsa-mir-550a-1
- hsa-mir-196a-2
- hsa-mir-16-2
- hsa-mir-3130-1
- hsa-mir-103b-2
- hsa-mir-548a-2
- hsa-mir-450a-1
- hsa-mir-450a-2
- hsa-mir-550b-1
- hsa-mir-194-2
- hsa-mir-519a-1
- hsa-mir-181a-1
- hsa-mir-128-1
- hsa-mir-125b-1
- hsa-mir-133a-2
- hsa-mir-1302-1
